# cyclopeptine synthase activity

Organism: Aspergillus nidulans FGSC A4
Source: Gene Ontology annotations
Aspect: molecular function
Evidence codes: EXP inferred from experiment; IEA electronic annotation

Catalysis of the reaction: anthranilate + 2 ATP + L-phenylalanine + S-adenosyl-L-methionine = 2 AMP + cyclopeptine + 2 diphosphate + 2 H+ + S-adenosyl-L-homocysteine.

Genes annotated directly (1):
- asqK: enables, EXP PMID:25251934; IEA

Identifier: GO:0047671
Synonyms: ATP:anthranilate adenylyltransferase activity
Parent terms: is a acid-amino acid ligase activity
